# protein phosphatase binding

Organism: Danio rerio
Source: Gene Ontology annotations
Aspect: molecular function
Evidence codes: IBA biological aspect of ancestor; IEA electronic annotation; ISS sequence or structural similarity

Binding to a protein phosphatase.

Genes annotated directly (3):
- mtmr3 (myotubularin related protein 3): enables, IBA; IEA
- ppp1r3cb (protein phosphatase 1, regulatory subunit 3Cb): enables, ISS
- shoc2 (SHOC2 leucine rich repeat scaffold protein): enables, ISS

Genes annotated directly: enables, IEA (5):
- mtmr4 (myotubularin related protein 4)
- ppp1r3ca (protein phosphatase 1, regulatory subunit 3Ca)
- ppp6r2b (protein phosphatase 6, regulatory subunit 2b)
- ppp6r3 (protein phosphatase 6, regulatory subunit 3)
- ros1 (c-ros oncogene 1 , receptor tyrosine kinase)

Genes annotated directly: enables, IBA (5):
- cdh5 (cadherin 5)
- ctnnb1 (catenin beta 1)
- jupa (junction plakoglobin a)
- jupb (junction plakoglobin b)
- myo16 (myosin XVI)

Further genes annotated to more specific terms (10):
- ppp1r3g (protein phosphatase 1 regulatory subunit 3G)
- ppp1r3da (protein phosphatase 1, regulatory subunit 3Da)
- ppp1r3b (protein phosphatase 1, regulatory subunit 3B)
- ppp1r3db (protein phosphatase 1, regulatory subunit 3Db)
- phactr4b (phosphatase and actin regulator 4b)
- ppp1r3c2a (protein phosphatase 1 regulatory subunit 3C2, duplicate a)
- phactr4a (phosphatase and actin regulator 4a)
- mastl (microtubule associated serine/threonine kinase-like)
- ensaa (endosulfine alpha a)
- ppp1r11 (protein phosphatase 1, regulatory (inhibitor) subunit 11)

Identifier: GO:0019903
Parent terms: is a phosphatase binding
Child terms with annotated genes: protein phosphatase 1 binding (10); protein phosphatase 2A binding (2)
